PMC3480720 F1
Homo sapiens, Enrichr library PFOCR Pathways 2023

Study: PMC3480720
Set type: genes read from a pathway figure of a published paper
Resource: https://pfocr.wikipathways.org/

Genes (11):
- TLR9 (toll like receptor 9)
- STAT1 (signal transducer and activator of transcription 1)
- IRAK4 (interleukin 1 receptor associated kinase 4)
- TLR2 (toll like receptor 2)
- IRF3 (interferon regulatory factor 3)
- NOD1 (nucleotide binding oligomerization domain containing 1)
- NOD2 (nucleotide binding oligomerization domain containing 2)
- TLR4 (toll like receptor 4)
- ADA (adenosine deaminase)
- MYD88 (MYD88 innate immune signal transduction adaptor)
- TIRAP (TIR domain containing adaptor protein)
